Organism: Homo sapiens
Source: Harmonizome dataset PFOCR Pathway Figure Associations 2024
Set type: pathway
Association: protein-pathway associations extracted from figures in published literature
Measurement: association by literature curation

Genes (34):
CDK1 CDC42 ROCK1 MAP2K2 APC DAXX JUN MAP3K7 SKIL SP1 CEBPB TSC2 AKT1 GADD45B PARD6A SHC1 BRAF TRAF6 FZR1 YY1 CREBBP SERPINE1 RHOA ATF2 RPS6
MAP3K1 RAC1 FOS XIAP SMAD6 PAK1 SMAD2 PDPK1 SOS1

Gene list: PMC10379778__F1
ARHGAP1 in Rho GTPase Inactivation during Metastasizing of Breast Cancer Cell Line MCF-7 after Treatment with Doxorubicin (Pathway Figure Optical Character Recognition, )
Study: PMC10379778
Link: https://pfocr.wikipathways.org/figures/PMC10379778__F1.html
